# monocyte activation

Organism: Homo sapiens
Source: Gene Ontology annotations
Aspect: biological process
Evidence codes: IDA direct assay; IEA electronic annotation; IMP mutant phenotype; NAS non-traceable author statement; TAS traceable author statement

The change in morphology and behavior of a monocyte resulting from exposure to a cytokine, chemokine, cellular ligand, or soluble factor.

Genes annotated directly (10):
- ADAM10 (ADAM metallopeptidase domain 10): involved in, IMP PMID:11831872
- ADAM9 (ADAM metallopeptidase domain 9): involved in, IMP PMID:11831872
- AZU1 (azurocidin 1): involved in, TAS PMID:12465046
- CSF1 (colony stimulating factor 1): involved in, NAS PMID:18566389
- FOXP1 (forkhead box P1): involved in, IDA PMID:18799727
- HYAL2 (hyaluronidase 2): involved in, IDA PMID:19443707
- MT1G (metallothionein 1G): involved in, NAS PMID:8119276
- NFKBIZ (NFKB inhibitor zeta): involved in, IEA
- NPY (neuropeptide Y): involved in, IEA
- SPACA3 (sperm acrosome associated 3): involved in, TAS PMID:11591365

Further genes annotated to more specific terms (1):
- DYSF (dysferlin)

Identifier: GO:0042117
Parent terms: is a myeloid leukocyte activation
Child terms with annotated genes: monocyte activation involved in immune response (1)
